Relations of Homo sapiens DIXDC1 in curated interaction databases, through Pathway Commons

DIXDC1 interacts with ACTB (BioGRID) [PMID 34079125]; ANK2 (IntAct) [PMID 26496610]; APP (BioGRID) [PMID 21832049]; ATG16L1 (BioGRID) [PMID 37689310]; ATXN1 (IntAct/BioGRID) [PMID 23275563]; AXIN1 (HPRD) [PMID 15262978]; BRK1 (BioGRID) [PMID 33961781]; CAPZA2 (IntAct/BioGRID) [PMID 26496610]; CDC5L (IntAct/BioGRID) [PMID 17043677, 31413325]; CTBP1 (IntAct) [PMID 31041561]; DBN1 (IntAct/BioGRID) [PMID 26496610]; DISC1 (IntAct) [PMID 31413325]; DVL2 (IntAct) [PMID 15262978, 20823832]; EGFR (BioGRID) [PMID 28065597]; FAM124A (BioGRID) [PMID 33961781]; FBLIM1 (BioGRID) [PMID 33961781]; FLNA (IntAct/BioGRID) [PMID 26496610]; L3HYPDH (IntAct/BioGRID) [PMID 26186194, 28514442, 33961781]; MAP3K4 (HPRD) [PMID 15262978]; MYH9 (IntAct/BioGRID) [PMID 26496610]; MYO1C (IntAct/BioGRID) [PMID 26496610]; NDEL1 (IntAct/BioGRID) [PMID 17043677, 28514442, 31413325, 33961781]; PAFAH1B2 (IntAct) [PMID 26496610]; PAG1 (BioGRID) [PMID 33961781]; PKM (IntAct) [PMID 24606918].
DIXDC1 interacts with PLK1 (IntAct) [PMID 20823832]; ULK2 (IntAct/BioGRID) [PMID 21988832]; VIRMA (BioGRID) [PMID 29507755]; ZDHHC17 (IntAct/BioGRID) [PMID 24705354].
DIXDC1 is in a complex with AXIN1 (CORUM) [PMID 15262978]; MAP3K4 (CORUM) [PMID 15262978].